# Chronic Liver Failure

Organism: Homo sapiens
Source: Harmonizome dataset DisGeNET Gene-Disease Associations
Set type: disease
Association: gene-disease associations curated from genetic association studies
Measurement: genetic association by data aggregation from genome-wide association and other genetic association studies

Genes (25):
ALDOB, AKR1D1, HADHA, ALMS1, MAOA, HADHB, PPP6R2, EIF2AK3, IFNA2, BMAL2, INPP5E, ABCB4, SP110, TMEM67, PNPLA3, MST1, TSPO, RPGRIP1L, NOS1, THPO, GPR35, PTX3, ALB, TCF4, CC2D2A

Link: https://www.disgenet.org/browser/0/1/0/C2936476
